Organism: Mus musculus
Source: Alliance of Genome Resources disease annotations
Evidence codes: IEA electronic annotation

Associated genes (2):
- Rhobtb1 (Rho-related BTB domain containing 1): implicated via orthology, IEA based on RhoBTB (Dme)
- Rhobtb2 (Rho-related BTB domain containing 2): implicated via orthology, IEA based on RHOBTB2 (Hsa), RhoBTB (Dme)

Disease: developmental and epileptic encephalopathy 64
A developmental and epileptic encephalopathy characterized by infantile onset of seizures, severe intellectual disabilities, impaired motor functions, movement disorders, and postnatal microcephaly that has material basis in heterozygous mutation in the RHOBTB2 gene on chromosome 8p21.
Identifier: DOID:0070375
Synonyms: DEE64; early infantile epileptic encephalopathy 64; EIEE64; RHOBTB2-RELATED CONDITION
Parent terms: is a early infantile epileptic encephalopathy; is a autosomal dominant disease; is a developmental and epileptic encephalopathy
